Gene list: rna polymerase complex
Species: Homo sapiens
Database: Harmonizome dataset COMPARTMENTS Curated Protein Localization Evidence Scores
Description: Any complex that possesses RNA polymerase activity; generally comprises a catalytic subunit and one or more additional subunits. (Gene Ontology, GO_0030880)
Set type: cellular component
Association: protein-cellular component associations by integrating evidence from manual literature curation
Measurement: association by literature curation

Genes (107):
- TAF3 (TATA-box binding protein associated factor 3)
- POLR3GL (RNA polymerase III subunit GL)
- PPARGC1A (PPARG coactivator 1 alpha)
- CTR9 (CTR9 component of Paf1/RNA polymerase II complex)
- TBP (TATA-box binding protein)
- PEX2 (peroxisomal biogenesis factor 2)
- POLR2E (RNA polymerase II, I and III subunit E)
- POLR2D (RNA polymerase II subunit D)
- POLR2G (RNA polymerase II subunit G)
- CDC73 (cell division cycle 73)
- POLR1C (RNA polymerase I and III subunit C)
- TAF2 (TATA-box binding protein associated factor 2)
- TAF9 (TATA-box binding protein associated factor 9)
- RPRD1A (regulation of nuclear pre-mRNA domain containing 1A)
- RPRD1B (regulation of nuclear pre-mRNA domain containing 1B)
- CCNH (cyclin H)
- RPRD2 (regulation of nuclear pre-mRNA domain containing 2)
- TAF5L (TATA-box binding protein associated factor 5 like)
- KAT2A (lysine acetyltransferase 2A)
- POLR2F (RNA polymerase II, I and III subunit F)
- POLR2A (RNA polymerase II subunit A)
- POLR2C (RNA polymerase II subunit C)
- MYO6 (myosin VI)
- RECQL5 (RecQ like helicase 5)
- TAF13 (TATA-box binding protein associated factor 13)
- TAF12 (TATA-box binding protein associated factor 12)
- TAF11 (TATA-box binding protein associated factor 11)
- TAF10 (TATA-box binding protein associated factor 10)
- PAF1 (PAF1 component of Paf1/RNA polymerase II complex)
- SKIC8 (SKI8 subunit of superkiller complex)
- MNAT1 (MNAT1 component of CDK activating kinase)
- RTF1 (RTF1 homolog, Paf1/RNA polymerase II complex component)
- POLR2B (RNA polymerase II subunit B)
- POLR2L (RNA polymerase II, I and III subunit L)
- POLR2I (RNA polymerase II subunit I)
- POLR2H (RNA polymerase II, I and III subunit H)
- POLR2K (RNA polymerase II, I and III subunit K)
- POLR2J (RNA polymerase II subunit J)
- CDK7 (cyclin dependent kinase 7)
- SUPT3H (SPT3 homolog, SAGA and STAGA complex component)
- TAF9B (TATA-box binding protein associated factor 9b)
- TAF4 (TATA-box binding protein associated factor 4)
- RPAP2 (RNA polymerase II associated protein 2)
- POLR3A (RNA polymerase III subunit A)
- TAF8 (TATA-box binding protein associated factor 8)
- ERCC2 (ERCC excision repair 2, TFIIH core complex helicase subunit)
- ERCC3 (ERCC excision repair 3, TFIIH core complex helicase subunit)
- POLR3F (RNA polymerase III subunit F)
- POLR3G (RNA polymerase III subunit G)
- TADA3 (transcriptional adaptor 3)
- POLR3D (RNA polymerase III subunit D)
- POLR3E (RNA polymerase III subunit E)
- POLR3B (RNA polymerase III subunit B)
- POLR3C (RNA polymerase III subunit C)
- URI1 (URI1 prefoldin like chaperone)
- POLR3H (RNA polymerase III subunit H)
- GTF2H4 (general transcription factor IIH subunit 4)
- GCOM1 (GCOM1, MYZAP-POLR2M combined locus)
- TAF5 (TATA-box binding protein associated factor 5)
- TAF6 (TATA-box binding protein associated factor 6)
- TAF7 (TATA-box binding protein associated factor 7)
- TRRAP (transformation/transcription domain associated protein)
- TBPL1 (TATA-box binding protein like 1)
- GTF2H3 (general transcription factor IIH subunit 3)
- MMS19 (MMS19 cytosolic iron-sulfur assembly component)
- GTF2H2 (general transcription factor IIH subunit 2)
- GTF2H1 (general transcription factor IIH subunit 1)
- LEO1 (LEO1 component of Paf1/RNA polymerase II complex)
- INTS11 (integrator complex subunit 11)
- ELP3 (elongator acetyltransferase complex subunit 3)
- INTS10 (integrator complex subunit 10)
- INTS12 (integrator complex subunit 12)
- ELP4 (elongator acetyltransferase complex subunit 4)
- TENT2 (terminal nucleotidyltransferase 2)
- INTS4 (integrator complex subunit 4)
- TAF1 (TATA-box binding protein associated factor 1)
- INTS3 (integrator complex subunit 3)
- INTS2 (integrator complex subunit 2)
- GTF2F1 (general transcription factor IIF subunit 1)
- INTS1 (integrator complex subunit 1)
- INTS7 (integrator complex subunit 7)
- GTF2A2 (general transcription factor IIA subunit 2)
- GTF2A1 (general transcription factor IIA subunit 1)
- INTS6 (integrator complex subunit 6)
- INTS5 (integrator complex subunit 5)
- INTS9 (integrator complex subunit 9)
- INTS8 (integrator complex subunit 8)
- ELP1 (elongator acetyltransferase complex subunit 1)
- POLR1F (RNA polymerase I subunit F)
- ELP2 (elongator acetyltransferase complex subunit 2)
- POLR1D (RNA polymerase I and III subunit D)
- POLR1E (RNA polymerase I subunit E)
- POLR3K (RNA polymerase III subunit K)
- POLR1H (RNA polymerase I subunit H)
- SEM1 (SEM1 26S proteasome subunit)
- CCNC (cyclin C)
- TAF1L (TATA-box binding protein associated factor 1 like)
- GTF2A1L (general transcription factor IIA subunit 1 like)
- TAF4B (TATA-box binding protein associated factor 4b)
- TAF7L (TATA-box binding protein associated factor 7 like)
- ERCC4 (ERCC excision repair 4, endonuclease catalytic subunit)
- GTF2E2 (general transcription factor IIE subunit 2)
- POLR1G (RNA polymerase I subunit G)
- GTF2F2 (general transcription factor IIF subunit 2)
- ERCC1 (ERCC excision repair 1, endonuclease non-catalytic subunit)
- POLR1A (RNA polymerase I subunit A)
- ZNF768 (zinc finger protein 768)
